# LINC02099

Organism: Homo sapiens
Source: Enrichr library lncHUB lncRNA Co-Expression
Set type: genes whose expression correlates most with the named gene across public RNA-seq samples
Resource: https://amp.pharm.mssm.edu/lnchub/

Genes (100):
- PLOD3 (procollagen-lysine,2-oxoglutarate 5-dioxygenase 3)
- MLANA (melan-A)
- ACOT7 (acyl-CoA thioesterase 7)
- CAPN3 (calpain 3)
- PARVB (parvin beta)
- PRKD3 (protein kinase D3)
- PLEKHO2 (pleckstrin homology domain containing O2)
- CLCN7 (Cl-/H+ antiporter 7)
- C10orf90 (chromosome 10 open reading frame 90)
- STK10 (serine/threonine kinase 10)
- TEKTIP1 (tektin bundle interacting protein 1)
- CDK2 (cyclin dependent kinase 2)
- CYTH3 (cytohesin 3)
- MYO10 (myosin X)
- WIPI1 (WD repeat domain, phosphoinositide interacting 1)
- TP53TG3E (TP53 target 3 family member E)
- PPT2 (palmitoyl-protein thioesterase 2)
- BTN2A2 (butyrophilin subfamily 2 member A2)
- ARHGEF11 (Rho guanine nucleotide exchange factor 11)
- TP53TG3F (TP53 target 3 family member F)
- BIN3 (bridging integrator 3)
- TRPM1 (transient receptor potential cation channel subfamily M member 1)
- AP1S2 (adaptor related protein complex 1 subunit sigma 2)
- GYPC (glycophorin C (Gerbich blood group))
- WDFY1 (WD repeat and FYVE domain containing 1)
- SLC24A5 (solute carrier family 24 member 5)
- GPR143 (G protein-coupled receptor 143)
- STX7 (syntaxin 7)
- HPS5 (HPS5 biogenesis of lysosomal organelles complex 2 subunit 2)
- TRPV2 (transient receptor potential cation channel subfamily V member 2)
- ROPN1 (rhophilin associated tail protein 1)
- TDRD3 (tudor domain containing 3)
- MITF (melanocyte inducing transcription factor)
- CD63 (CD63 molecule)
- SNX8 (sorting nexin 8)
- TYR (tyrosinase)
- ETV5 (ETS variant transcription factor 5)
- RENBP (renin binding protein)
- CHCHD6 (coiled-coil-helix-coiled-coil-helix domain containing 6)
- ST3GAL6 (ST3 beta-galactoside alpha-2,3-sialyltransferase 6)
- KCNAB2 (potassium voltage-gated channel subfamily A regulatory beta subunit 2)
- ALX1 (ALX homeobox 1)
- QPCT (glutaminyl-peptide cyclotransferase)
- PSEN2 (presenilin 2)
- LZTS1 (leucine zipper tumor suppressor 1)
- CA14 (carbonic anhydrase 14)
- IRF4 (interferon regulatory factor 4)
- NSG1 (neuronal vesicle trafficking associated 1)
- PMEL (premelanosome protein)
- PRAME (PRAME nuclear receptor transcriptional regulator)
- GPR137B (G protein-coupled receptor 137B)
- RANBP10 (RAN binding protein 10)
- FCRLA (Fc receptor like A)
- ATP10A (ATPase phospholipid transporting 10A (putative))
- FBXO7 (F-box protein 7)
- RGS20 (regulator of G protein signaling 20)
- PLXNA1 (plexin A1)
- VAT1 (vesicle amine transport 1)
- GLMP (glycosylated lysosomal membrane protein)
- IGSF11 (immunoglobulin superfamily member 11)
- PLXNC1 (plexin C1)
- SOX10 (SRY-box transcription factor 10)
- WDR81 (WD repeat domain 81)
- ATP1A1 (ATPase Na+/K+ transporting subunit alpha 1)
- SLC45A2 (solute carrier family 45 member 2)
- TNFRSF14 (TNF receptor superfamily member 14)
- ANXA5 (annexin A5)
- CEP295NL (CEP295 N-terminal like)
- MYO5A (myosin VA)
- TBC1D7 (TBC1 domain family member 7)
- TSPAN10 (tetraspanin 10)
- MYEF2 (myelin expression factor 2)
- MOK (MOK protein kinase)
- ZFYVE16 (zinc finger FYVE-type containing 16)
- POLR3G (RNA polymerase III subunit G)
- TP53TG3C (TP53 target 3C)
- EXTL1 (exostosin like glycosyltransferase 1)
- TP53TG3B (TP53 target 3B)
- SDCBP (syndecan binding protein)
- RHOQ (ras homolog family member Q)
- FARP2 (FERM, ARH/RhoGEF and pleckstrin domain protein 2)
- ITPKB (inositol-trisphosphate 3-kinase B)
- FMN1 (formin 1)
- OSTM1 (osteoclastogenesis associated transmembrane protein 1)
- HPS4 (HPS4 biogenesis of lysosomal organelles complex 3 subunit 2)
- CNIH3 (cornichon family AMPA receptor auxiliary protein 3)
- IGSF3 (immunoglobulin superfamily member 3)
- PAX3 (paired box 3)
- MC1R (melanocortin 1 receptor)
- ATP6V1B2 (ATPase H+ transporting V1 subunit B2)
- SNCA (synuclein alpha)
- CABLES1 (Cdk5 and Abl enzyme substrate 1)
- MFSD12 (major facilitator superfamily domain containing 12)
- ABCD1 (ATP binding cassette subfamily D member 1)
- FAM167B (family with sequence similarity 167 member B)
- ENTHD1 (ENTH domain containing 1)
- PRDM7 (PR/SET domain 7)
- PIGF (phosphatidylinositol glycan anchor biosynthesis class F)
- SLC6A15 (solute carrier family 6 member 15)
- MAD1L1 (mitotic arrest deficient 1 like 1)
